# cartilage morphogenesis (GO:0060536)

Organism: Danio rerio
Source: FishEnrichr library GO Biological Process GeneRIF
Set type: genes linked to the term through PubMed papers that mention both

Genes (10):
wls, pth4, akt2, zic2a, 192346, gpc4, ptk2ab, wnt5b, wnt9a, kif5ba
